flange
Drosophila melanogaster, Alliance of Genome Resources curated wild-type expression

A small, bilaterally paired, triangular synaptic neuropil domain that lies above the anterior end of the saddle, on both sides of the esophagus (Ito et al., 2014). It lies at the root of the median bundle, behind the prow (Ito et al., 2014). It forms the dorsal part of the adult tritocerebrum, developing from the centromedial and dorsal domains of the larval tritocerebrum (Hartenstein et al., 2018).

Identifier: FBbt:00045050
Synonyms: dorsal tritocerebrum; FLA; TRd
Parent terms: is a synaptic neuropil domain; part of adult tritocerebrum; part of adult periesophageal neuropils

Genes expressed here (4):
- dnc (dunce): (adult stage, in situ reporter)
- Lgr3 (Leucine-rich repeat-containing G protein-coupled receptor 3): (adult stage, in situ reporter)
- Dh44 (Diuretic hormone 44): (adult stage, in situ reporter); (adult stage, in situ reporter) PMID:26896569
- btd (buttonhead): (adult stage, in situ reporter)
